Organism: Homo sapiens
Source: DSigDB
Evidence: PubChem bioassay activity

Targets (10):
- AR (androgen receptor): Potency 31.4497 uM
- CCR6 (C-C motif chemokine receptor 6)
- CYP19A1 (cytochrome P450 family 19 subfamily A member 1): Potency 8.8637 uM
- DRD3 (dopamine receptor D3)
- EHMT2 (euchromatic histone lysine methyltransferase 2): Potency 1.9953 uM
- HSPB1 (heat shock protein family B (small) member 1): Ratio Potency (uM) 39.9541 uM
- PLK1 (polo like kinase 1): Potency 29.9349 uM
- PRMT1 (protein arginine methyltransferase 1)
- TDP1 (tyrosyl-DNA phosphodiesterase 1): Potency 3.2643 uM
- VDR (vitamin D receptor): Potency 39.8107 uM

Compound: MALEIMIDE
